Harmaline
Homo sapiens, Harmonizome dataset CTD Gene-Chemical Interactions

A harmala alkaloid in which the harman skeleton is methoxy-substituted at C-7 and has been reduced across the 3,4 bond. (Chemical Entities of Biological Interest Ontology, CHEBI_28172)

Link: http://ctdbase.org/detail.go?type=chem&acc=D006246
Set type: chemical
Association: gene-chemical associations by manual literature curation
Measurement: association by literature curation

Genes (7):
CCL2 IL1B NFKB1 MAOA RELA CXCL8 CYP1A1
